Gene list: SOX10 (mouse)
Species: Mus musculus
Database: Enrichr library TRANSFAC and JASPAR PWMs
Set type: genes with a predicted binding motif of a transcription factor near the promoter
Resource: http://jaspar.genereg.net/html/DOWNLOAD/

Genes (451):
Jag1, Btbd35f4, Btbd35f5, Sprr4, Or51ac3, Sorcs3, Or3a1c, Sparc, Synb, Btbd35f2, Chrna7, Gjb5, Slc37a2, Wscd1, Mmgt2, Capns1, Ar, H2ac7, H2bc22, Acvr1, Coq8a, Or1j14, Ifne, Rev3l, H2bc12,
H3c8, Nptx2, Xlr4a, Neurod6, H2bc8, Mylk2, Zscan2, Or2l13, Mbtd1, Or51a5, Rbm25, Hephl1, Vamp7, Gins3, Or5t7, Trex1, Zeb2, Gldc, Cyth1, Mycbpap, Or9s18, Cyth3, Rala, Flg2, Prpf4b,
Mgat4b, Amy2a4, Ranbp9, Btbd35f17, Zbtb37, Kbtbd6, Stat3, Nat8f5, Gpsm1, Ppp2r3c, Pgp, Kdm4b, Tlr13, Cela1, H2bc26, Havcr1, Acox2, Prrx2, Xlr5b, Csn1s1, Lix1l, Hus1, H2ac25, Scel, Rest,
Cd5, Tmc8, Grik5, Msh5, Tecrl, AU018829, H2bc23, Hbb-bs, Arhgap32, Npcd, Phldb2, Uvssa, Ap3s1, Iars2, Gap43, Capn3, Btbd35f10, Tm9sf4, Csn1s2a, Ralgapa1, H2ac12, Myadm, Gpx2, Or1j17, Cdc42ep1,
Pid1, Btbd35f18, Akap8, Metap2, Tm4sf4, Bex4, Mideas, Amy2a5, Gtf2a2, Ajm1, Spink5, Ythdf2, Bpifa1, Caps2, Slc25a20, Tram1, Klf8, Tspoap1, Ndufa2, Irs4, Smcp, 4921539E11Rik, H2bc24, Scamp5, Btbd35f14,
Nanos2, Gas2l2, H3c4, Tmem45b, Vmn1r33, Stk38, H4c17, Crygd, Slc26a3, Sv2b, Cnga4, Ift122, Nrip3, Ankrd45, Nin, Slamf6, Cyp1a1, Mbp, Ppp1r15a, H2ac22, Psg29, Or1j21, Krt28, Or6k4, Or10ak11,
Wwox, Scn4a, Flad1, Dennd6b, Cntn6, Cep89, Psmd5, Opa3, Zfp385c, Serinc4, N4bp2l1, Col1a2, H2ac13, Stx1a, Pou3f3, Slc45a2, Zfyve1, Vmn1r19, Txndc15, Faap24, Rbbp6, Usp35, H4c18, Zfyve27, Xrcc2,
H2bc9, Amy2a3, Atp1a3, Gpr22, Mbip, Klrd1, Tex13a, Zfp961, Micos13, Mapk12, Frey1, Vmn1r37, Mgat4f, Adam28, Dnajc5b, C8g, Fer, Susd6, Nptxr, Ina, Gdap2, Lgi1, Ddit3, Lingo3, Fthl17f,
Add3, Cd163, HIST1H2AP, Or5p52, Dbt, Dpf3, Otos, Pex19, Stat5b, Prss37, Shroom4, Ltap1, Gvin1, Mgll, Ncan, Nphp3, H2ac6, Slc25a47, Tmc6, Tob2, Rpl4, Ube2e1, Ethe1, Vmn1r35, 4930563E22Rik,
Tor1b, GMCL1L, Armc10, Vmn1r34, Gdf9, Gm829, Lrrc2, Rrs1, Tedc2, Uckl1, Otop3, Zfp474, Rab11fip3, Gpc6, Zfp366, Atp6v1a, Midn, Tbc1d14, Cntf, Ankub1, Igf2, Whr1, Or4c31, Alk, Pnma2,
Defb47, Smco1, Fam186a, Vipr2, Esrrb, Scin, H2bc14, Tomt, H2bc4, Atp13a5, Kcng2, Mitf, Ripk4, Susd3, Ddx49, H2ac15, Msmo1, Dglucy, Scn11a, Sptlc2, H3c7, Slc35f1, Miip, Tmem219, Man1a2,
Ik, Krtap19-4, Psmd3, 2310022A10Rik, Lrrc66, Lypd8, Bloc1s5, Dnajc2, Pik3c2b, Atf2, Cfap20, Zwilch, Ccdc183, Dclk1, Lyn, Pnrc1, Astl, Or4c10b, H2bc13, Mmp10, Zglp1, H2ac23, Dpm2, Slc26a7, Col26a1,
Or4x11, Pla2g12b, Rhox1, En2, Cited1, Armh4, Ogfod3, Btbd35f11, Eeig1, Btbd35f12, Myo16, Cdsn, Cwc15, Sod3, Myd88, Mapk8ip3, Erc2, Psmc2, 1700012B07Rik, Abcc6, Dnaaf4, Inpp5d, Or52z14, Unc5cl, Klhl33,
Dip2c, Ireb2, Emilin3, H3c10, Rmdn2, Lman2l, Btbd35f20, H2bc15, Eif4enif1, Bcl2l10, Vmn1r45, Ntng2, Sox5, Ccr7, Or52z12, Eng, BC005764, Rffl, Pigyl, Acaa1a, Kdm7a, Trmt5, Tmem52, Pygl, Slc2a7,
Slc38a6, Fbxo6, Xlr5a, Gcnt2, Ttll1, Atl3, Cnot9, H2bc3, Hcrtr2, H2bc27, Slc25a18, Insig1, Tcfl5, Prr18, Celf2, Ncaph, Or4a81, Dmwd, Prkcsh, Cryl1, Or6c8, Or9a2, Pgcka1, Samsn1, Or6b2b,
Zfp58, Rnf43, Tfpi, Shf, Mbd4, H2bc7, Pard3b, Or51f23, Ptger4, Zfp738, Hypk, Gm16367, Hps1, Unc5d, Prim2, Schip1, Vmn1r36, Wdr53, Mfhas1, Cpne7, Psph, Baiap2, Bud23, Zdhhc21, Dnaaf11,
Serinc5, Arhgap22, H2ac8, Stmn3, Vmn1r39, Ndufv1, Serinc3, Raly, Lingo1, Or6c69b, Or6c8b, Il6ra, Or7c74, Arhgap25, Naf1, Mbd6, Dennd3, Hexd, Ablim2, Or1r1, Cbx6, Scn1b, Klk5, Gm527, Gjb6,
Irs3, Dusp29, Mef2a, Cldn4, Mageb16, Cstpp1, Btbd35f28, Cabp4, H3c3, Zfp729a, Cntnap2, Akirin2, Dct, Gsdme, Fxyd4, Tgif2, Amy2a2, Calml3, Mat2a, Acvr2a, Gpat2, Mroh8, Btbd35f7, Naa50, Zfp575,
Dcbld1
